Balaenoptera physalus: curated Gene Ontology annotations
Source: UniProt-GOA
Evidence codes: ISS sequence or structural similarity

mitochondrial electron transport, NADH to ubiquinone (biological process, GO:0006120)
- MT-ND1 (NADH-ubiquinone oxidoreductase chain 1): involved in, ISS
- MT-ND2 (NADH-ubiquinone oxidoreductase chain 2): involved in, ISS
- MT-ND3 (NADH-ubiquinone oxidoreductase chain 3): involved in, ISS
- MT-ND6 (NADH-ubiquinone oxidoreductase chain 6): involved in, ISS
- MT-ND5 (NADH-ubiquinone oxidoreductase chain 5): involved in, ISS
- MT-ND4 (NADH-ubiquinone oxidoreductase chain 4): involved in, ISS

mitochondrial respiratory chain complex I assembly (biological process, GO:0032981)
- MT-ND1: involved in, ISS
- MT-ND2: involved in, ISS
- MT-ND6: involved in, ISS
- MT-ND5: involved in, ISS
- MT-ND4: involved in, ISS

proton motive force-driven ATP synthesis (biological process, GO:0015986)
- MT-ATP6 (ATP synthase F(0) complex subunit a): involved in, ISS

proton transmembrane transport (biological process, GO:1902600)
- MT-ATP6: involved in, ISS

removal of superoxide radicals (biological process, GO:0019430)
- MB (Myoglobin): involved in, ISS

respiratory chain complex IV assembly (biological process, GO:0008535)
- MT-CO3 (Cytochrome c oxidase subunit 3): involved in, ISS

cytoplasm (cellular component, GO:0005737)
- SRY (Sex-determining region Y protein): located in, ISS

extracellular region (cellular component, GO:0005576)
- POMC (Pro-opiomelanocortin): located in, ISS

mitochondrial inner membrane (cellular component, GO:0005743)
- MT-ND1: located in, ISS
- MT-ND2: located in, ISS
- MT-ND3: located in, ISS
- MT-CO2 (Cytochrome c oxidase subunit 2): located in, ISS
- MT-ND4L (NADH-ubiquinone oxidoreductase chain 4L): located in, ISS
- MT-CYB (Cytochrome b): located in, ISS
- MT-CO3: located in, ISS
- MT-ND6: located in, ISS
- MT-CO1 (Cytochrome c oxidase subunit 1): located in, ISS
- MT-ND5: located in, ISS
- MT-ND4: located in, ISS

nuclear speck (cellular component, GO:0016607)
- SRY: located in, ISS

nucleus (cellular component, GO:0005634)
- SRY: located in, ISS

proton-transporting ATP synthase complex (cellular component, GO:0045259)
- MT-ATP8 (ATP synthase F(0) complex subunit 8): part of, ISS
- MT-ATP6: part of, ISS

respiratory chain complex I (cellular component, GO:0045271)
- MT-ND4L: part of, ISS

respiratory chain complex IV (cellular component, GO:0045277)
- MT-CO2: part of, ISS
- MT-CO3: part of, ISS
- MT-CO1: part of, ISS

sarcoplasm (cellular component, GO:0016528)
- MB: located in, ISS

NADH dehydrogenase (ubiquinone) activity (molecular function, GO:0008137)
- MT-ND1: enables, ISS
- MT-ND2: enables, ISS
- MT-ND3: enables, ISS
- MT-ND4L: enables, ISS
- MT-ND6: enables, ISS
- MT-ND5: enables, ISS
- MT-ND4: enables, ISS

cytochrome-c oxidase activity (molecular function, GO:0004129)
- MT-CO2: enables, ISS; contributes to, ISS
- MT-CO3: enables, ISS
- MT-CO1: enables, ISS; contributes to, ISS

nitrite reductase activity (molecular function, GO:0098809)
- MB: enables, ISS

oxygen carrier activity (molecular function, GO:0005344)
- MB: enables, ISS

peroxidase activity (molecular function, GO:0004601)
- MB: enables, ISS

proton channel activity (molecular function, GO:0015252)
- MT-ATP6: enables, ISS
